Immune Deficiency, Familial Variable
Homo sapiens, Rat Genome Database disease ontology annotations

Identifier: DOID:9003788
Parent terms: is a primary immunodeficiency disease
Evidence codes: IAGP association of genotype and phenotype

Genes annotated directly (2):
- IRF2BP2 (interferon regulatory factor 2 binding protein 2): IAGP from ClinVar PMID:25741868
- TNFRSF13B (TNF receptor superfamily member 13B): IAGP from ClinVar PMID:16007086
